# transcription factor binding

Organism: Mus musculus
Source: Gene Ontology annotations
Aspect: molecular function
Further genes annotated only to more specific terms: 638
Evidence codes: IDA direct assay; IPI physical interaction; ISS sequence or structural similarity

Binding to a transcription factor, a protein required to initiate or regulate transcription.

Genes annotated directly (16):
- Atoh8 (atonal bHLH transcription factor 8): enables, IPI with Neurog3 PMID:18560595; IPI with Gata4 PMID:23836893; IPI with Zfpm2 PMID:23836893; IPI with Tcf3 PMID:23938248
- Cebpa (CCAAT/enhancer binding protein alpha): enables, IPI with Foxo1 PMID:17090532
- Dact2 (dishevelled-binding antagonist of beta-catenin 2): enables, IDA PMID:21718540
- Ddx3x (DEAD box helicase 3, X-linked): enables, ISS
- Esr1 (estrogen receptor 1 (alpha)): enables, IPI with Foxl2 PMID:19797124; IPI with Foxl2 PMID:20005806
- Fhl2 (four and a half LIM domains 2): enables, ISS
- Foxo1 (forkhead box O1): enables, IPI with Cebpa PMID:17090532
- Jarid2 (jumonji and AT-rich interaction domain containing 2): enables, IPI with Prdm14, Esrrb, Sall4 PMID:26523946
- Meis2 (Meis homeobox 2): enables, IDA PMID:11279116; IDA PMID:11438208
- Nanog (Nanog homeobox): enables, IPI with Esrrb PMID:18957414
- Nfe2l2 (nuclear factor, erythroid derived 2, like 2): enables, IPI with UniProtKB:O95718-3 PMID:17920186
- Nr0b1 (nuclear receptor subfamily 0, group B, member 1): enables, IPI with Esrrb PMID:23508100; IPI with Esrrb PMID:27601327
- Ppid (peptidylprolyl isomerase D (cyclophilin D)): enables, ISS
- Sall4 (spalt like transcription factor 4): enables, IPI with Prdm14 PMID:26523946
- Six2 (sine oculis-related homeobox 2): enables, IPI with Hoxa11 PMID:22902740; IPI with Tcf7l2 PMID:22902740; IPI with Osr1 PMID:24598167
- Trim11 (tripartite motif-containing 11): enables, IPI with Pax6 PMID:18628401

Identifier: GO:0008134
Synonyms: TF binding
Parent terms: is a protein binding
Child terms with annotated genes: transcription coregulator binding (148); general transcription initiation factor binding (61); DNA-binding transcription factor binding (539)
